Transcription factor: SP4 (Sp4 transcription factor)
Species: Homo sapiens
Database: ChEA3, ARCHS4 co-expression library
Content: the 300 genes whose expression follows the factor's most closely across public RNA-seq samples

Co-expressed genes (300):
DCUN1D1, PCGF6, ZNF280B, SRP9, PTPN4, HNRNPH1, CXADR, RO60, CAPNS1, RHOC, P4HB, SDF4, MLLT11, MYO1C, MGAT4B, MARCHF6, CDC42BPB, SOX4, STK17B, UBE2D3, GRINA, INF2, PLXNB2, FNBP1L, TIMM23B,
RRBP1, SLC39A11, TRGV8, MRPL42, STMN1, NIBAN2, GIPC1, NFE2L1, CAVIN4, MINK1, EIF4E, SOX11, NUCB1, CNOT12, CD81, INPPL1, CD151, SLFN12L, ACADVL, WNK3, GANAB, SLC39A7, NDST1, PRKCSH, LRRC59,
TBC1D9B, UBE2V2, RAB1B, ADAM15, TLK1, BCL11B, PTBP2, GNB2, AKT1, SLC4A2, SEC61A1, LAMP1, TMED9, NREP, MYOF, TNRC6B, TAOK2, PTPA, TMEM259, CENPB, SRSF6, CHMP4B, ZNF43, ACTN4, DVL1,
HDLBP, GNG2, MOGS, N4BP2, ACTN1, FLII, AKT1S1, CRTAP, ETNK1, PDS5B, ZNF280C, SCYL1, YKT6, TRAF7, UPF1, AEBP2, TPD52L2, ARHGDIA, PPIP5K2, ERF, ZNF708, PIEZO1, SAR1A, FAM117B, CORO1B,
HDGF, ATP1A1, EIF4G1, NACC1, CAPN2, CDC42EP1, LAMB2, LZTS2, FGF13, ZC2HC1A, SET, CLUH, ZNF121, ARFGAP1, ATN1, IRAK1, TSPAN4, CBX5, HDAC2, NECTIN2, U2AF2, SH3GL1, RRAS, MORF4L1, NANOG,
ZNF254, SLC12A4, CNOT7, S100PBP, BRD3, PABPC1P13, PLOD1, TRIM8, CREB1, TERF1, KIF1C, ZNF286A, TUBA1A, CLTB, SORBS3, CAPN1, PPP1R14B, ARF3, TRIM59, BSG, BAG6, ZNF292, PLCB3, KCNA3, ESRRA,
KDELR1, CACUL1, NOMO2, PRF1, CEP170B, PAFAH1B2, NHERF2, RAB5C, SLC38A10, NCOR2, BTF3L4, TMEM214, ZNF738, PLEKHM2, PRKACA, AP1S1, RUFY3, CD3G, NELFB, ARL17B, GAA, GPR107, SCRIB, RPS6KA4, CCDC90B,
MOB4, TOMM20P2, CANT1, MAP2K2, SUMO2, ZNF253, SMIM11B, BCAR1, ANKRD52, ARID2, ITGB5, CHPF2, SNX33, INTS1, CDC42SE2, PCDHA4, VASH2, SCAF1, BCL2L2, TFE3, ZC3H7B, GNA11, PFKL, PAIP2, AP3D1,
CERS2, S100A11, HELLS, GALNT2, CAVIN1, TRAPPC2, DNAJC5, ANXA11, DAB2IP, ST6GAL1, SATB1, SUGT1, FZD3, S100A16, CLPTM1, GSTA4, PDLIM7, EPS8L2, SLC27A4, NOL11, TNFRSF1A, RAC1, SLC2A4RG, LASP1, SINHCAF,
MSH2, HMGB1, APH1A, GRN, TPM4, PTPN23, APLP2, NFIC, ZNF626, RNH1, ZNF814, DNM2, CSRP1, FKBP10, DAPK3, WDR1, LRP5, ZNF19, CTNNA1, EHD2, SLC16A3, PPP2R5C, HNRNPUL2-BSCL2, CLCN7, LRP10,
TYW5, MIER1, TIMP2, TRIP6, PPP1R12C, SZRD1, LAMB1, TMEM184B, LIN7C, DUX4L27, CNOT9, ATP6V0C, MAP7D1, DAP, MLLT1, NAE1, GLB1L3, PRRC2A, ZNF675, TRA2A, GPBP1, PCNX3, SMG5, MMS22L, USP3,
TMEM33, CD63, ZNF598, NBL1, SENP7, TAX1BP3, SSBP2, RPL3P2, MTF2, MYH9, MXD4, LRRC40, FAM120A, VARS1, RPL31P9, SRGAP2C, BLTP2, PKM, MARVELD1, LAMC1, CIZ1, PTTG1IP, NHSL3, PIP5K1C, POGLUT1
